Organism: Mus musculus
Source: miEAA, miRBase Seed family mature

microRNAs (2):
mmu-miR-141-3p mmu-miR-200a-3p

microRNA set: AACACUG
